ZNF141 (zinc finger protein 141)
Homo sapiens, ChEA3 tissue library, breast

Content: genes co-expressed with the factor in samples of this tissue

Co-expressed genes (300):
HORMAD2 CLDN18 FAM186A FNBP1P1 ZNF250 RP11-972P1.8 WHRN ZNF831 RP11-46I8.1 IL6RP1 RP13-228J13.10 CTC-412M14.6 ZNF813 HTR3D ATP5PDP4 PRAMEF29P AC005008.3 TAAR4P LELP1 RP11-8L8.1 OR9G3P XXYAC-YR12DB5.1 BX682235.1 RP11-641A6.5 MUPP
PAXBP1P1 ALOX12P1 ADGRF5P2 COL11A2P1 OR5G1P SERPINA7P1 CXCR3 PIWIL2 RP11-451O18.1 CTD-2017D15.1 HMGN2P19 CIAO2AP1 MED15P3 RP11-379P1.4 RGPD4 ZNF765 ZNF429 RP11-406A20.5 IGLC4 PRPF19P1 IGHV1OR21-1 TRBV2 RP11-252A24.2 RANBP17 NXF5
RNPS1P1 FRMD8P1 RP11-671E7.1 RPL12P44 PRADC1P1 MTCO3P46 IGLV3-31 BFSP2 OR5M1 TULP3P1 CA5B NDUFB4P4 ACTR3C TREML5P TNPO1P1 CHRNB3 RP11-101B14.1 BACH2 ZNF619 MTND4LP21 RPS20P22 ZBTB37 ABRA RP11-561B11.1 POLR2KP2
ZNF335 RP1-229K20.9 ZNF451 NOX3 OSTCP2 SCAI ZFP14 ST13P18 RP11-109E12.4 RP11-555H23.1 CTD-2564P9.3 SEC14L2 ZNF780B BCRP9 TRBC1 DUTP4 RP11-221H10.2 ZNF620 KB-288A10.19 HDIP1 ZNF564 RP11-330M2.3 RP1-229K20.8 MRPS17P1 DGKE
RC3H1 ZNF736 AFG2A AC073464.6 DDX50P1 RP11-216M21.8 MGA SLC22A25 SCN2B ZNF726 ENAM GPR33 PRKCH ZNF418 OR4S1 KRTAP4-7 GFOD2 OLA1P3 PCDHB19P RPS26P21 TRAV8-6 USP17L5 IFNA13 RILPL2 BPY2
BPY2B BPY2C ATAD2B RGPD8 PAPOLG TMEM232 ZNF280D SPATA31C1 MTAPP1 ZRANB3 KIF21B AKAP5 ZNF562 TMEM116 RHBG WNT10A RAB21 CCSER1 ZNF124 ABRAXAS1 CD101 ZNF675 THAP6 NEUROD6 ZNF850
CYCSP32 GPATCH2L WAS PKNOX1 ZNF417 MTND5P41 ZNF749 ZNF714 TRMT10B RPL12P11 ACTG1P17 MACROD2 USP37 C4orf50 ASPA SMIM31 RP1-274L7.4 KCNE1 NMNAT1 DDTP1 FAM227B FAM153CP ZNF430 DYNC2LI1 GALR1
ZNF566 GRXCR1 RP11-748H22.2 ZNF774 USP17L1 UBR5 KRT18P13 NBPF25P ZNF708 RNF113A ABHD18 IFT38 CBY2 PUS7L LRIG2 TYW5 ZNF254 AC244489.1 ZNF669 RP11-231P20.2 RP11-646I6.3 CNR2 RP11-382N13.6 RP1-319M7.2 TRBV3-1
KRT18P59 TSHR RP11-727F15.14 AC136289.1 PLA2G4D ZNF766 TMEM236 RP11-111M22.2 PFN1P2 PPP2R2B RP11-2I17.1 XRN1 NBPF26 DNAH14 ZNF483 SIGLEC20P SRRM4 NPIPA8 DNAH17 LRWD1 LILRA2 LUZP2 OR2AG2 VPS13B HAUS3
ARID2 ATF7IP2 RGPD5 RAPGEF6 IQCF6 CASP10 PSMD10P1 SLC16A10 MORN3 METTL17 ZNF283 GZMOP SNX29P2 INTS6 ZFP30 ZNF667 VN1R2 TMEM266 RPL23AP12 PRAMEF9 CD3D USP6 CCNB3P1 ZNF793 ZNF506
RNF125 ZNF808 RP11-791G16.2 GOLGA2P4 ARSG USP29 AICDA RP11-134K13.2 KANSL1L AP4S1 MTO1 IGDCC3 GDAP2 GPALPP1 MDM4 ZNF611 DTWD1 ZNF268 ZFPM2 KIR3DX1 RP11-456A14.1 ATP6V0A2 GPR82 ZNF713 OR8D2
RP11-730A19.5 REEP1 CLASP2 CCL16 ASZ1 GHRL MBD5 RP11-586D19.1 METTL6 IZUMO1 ZNF8 TPM3P9 MTPAP TRMT9B CEP350 PCDHGA8 ZNF90P3 PPP5D1P RP11-16E23.4 ZNF780A KIAA0825 MUC22 IL9R BRWD1 SLC30A4
